micronucleophagy: decreased (sirolimus)
Saccharomyces cerevisiae S288C, Saccharomyces Genome Database phenotype annotations

Parent terms: is a micronucleophagy: decreased

Genes whose perturbation gives this phenotype (3):
- SCS2 (phosphatidylinositol-binding protein SCS2): null, classical genetics, impaired micronucleophagic degradation of nucleolar proteins, such as Nop1-GFP, by micronucleophagy  PMID:39232457
- SCS22 (phospholipid metabolism-regulating protein SCS22): null, classical genetics, impaired micronucleophagic degradation of nucleolar proteins, such as Nop1-GFP, by micronucleophagy  PMID:39232457
- VPS13 (membrane morphogenesis protein VPS13): gain of function, classical genetics, marked reduction in free GFP production using a Nop1-GFP processing assay, an indicator of impaired  PMID:41213228; null, classical genetics, marked reduction in free GFP production using a Nop1-GFP processing assay, an indicator of impaired  PMID:41213228; reduction of function, classical genetics, marked reduction in free GFP production using a Nop1-GFP processing assay, an indicator of impaired  PMID:41213228
